# glioma cell

Organism: Homo sapiens
Source: TISSUES (Jensen lab), knowledge channel; confidence from 1 to 5
Aspect: BrendaTissueOBO

A tumor cell originating in the neuroglia of the brain or spinal cord.

Genes annotated directly: confidence 4, UniProtKB-RC (156):
TP53, BLTP2, CENPU, UBAC1, KCNMA1, GOLGB1, FGF9, MAK, SLC46A1, PIGQ, CDK5RAP1, VCPKMT, CTPS2, CCND2, ZNF124, CEP85, NRL, PHAX, CWF19L1, CDK13, TNFRSF19, TYW5, MMD2, VCP, HYOU1,
TMEM102, NLRP11, FABP12, CCL2, NT5DC2, DNAJB11, GLIPR1, PRDM2, TMED1, CDHR1, CIZ1, PTPRF, MACROH2A1, SLC4A11, PATL1, ZIC4, LRRN2, PXMP2, FAHD1, ANGPTL7, ELAVL2, DDX1, AIPL1, DDX56, TNC,
RNF13, UNC119, RAX, PROM1, KIF13A, CD44, ATP5F1A, PHF20, NDUFB9, BCL2L13, CDKN3, CD14, HNRNPA2B1, HECTD4, ZNF195, STRBP, GALNT14, ZCCHC17, CUEDC2, EEF2K, RELT, CAMKV, ANO2, VCAN, XPO5,
DPP9, SCG3, C19orf47, FAM234A, NXPE3, RTBDN, PRRG1, NBL1, MOAP1, HM13, DCD, NOS2, CCDC25, SPC24, APH1B, ZNF74, SRRM4, METTL2B, CHD6, AIF1, YY1AP1, PRKAG1, SGK1, TRAF4, CLU,
KIF4A, UBE2F, CDK15, HIF1A, GPBP1, AFG1L, KHSRP, CELF3, TPD52L2, SPRED1, SPRED2, ABCC6, TRIM47, CAMSAP3, PTBP2, APRT, IKBKG, SDF2, GSG1, VTI1B, DCLRE1B, CARD9, JKAMP, VEGFC, TMEM145,
CNTNAP3B, PPP1R3B, POU5F1B, PDCD4, PCLAF, RIN1, RFX4, WDR62, CCDC28B, EGLN3, UBR7, RSPO4, SETX, PACC1, NUDT6, POC1A, EPB41L5, BAP1, CAPN2, GEMIN7, TRIM29, AMOTL2, GAPDH, TRIM24, UBE2Z,
UQCC6, AACS, AHCTF1, TBC1D24, MAP4K4, CEP83

Identifier: BTO:0000526
Child terms with annotated genes: astrocytoma cell (69); retinoblastoma cell (80); medulloblastoma cell (7)
